GO term: diphosphate metabolic process
Species: Sus scrofa
Database: Gene Ontology annotations
Description: The chemical reactions and pathways involving diphosphate, the anion or salt of diphosphoric acid.
Identifier: GO:0071344
Synonyms: pyrophosphate metabolism
Parent terms: is a phosphorus metabolic process; is a oxoacid metabolic process
Aspect: biological process
Evidence codes: IEA electronic annotation

Genes annotated directly (1):
- ANKH (ANKH inorganic pyrophosphate transport regulator): involved in, IEA
